Compound: PD232258
Species: Homo sapiens
Database: Probes & Drugs

Targets (5):
- MAPK1 (mitogen-activated protein kinase 1): biochemical pActivity 5.2
- FFP: biochemical pActivity 4.6
- MAPT (microtubule associated protein tau): biochemical pActivity 4.4
- LMNA (lamin A/C): biochemical pActivity 4.45
- KDM4E (lysine demethylase 4E): biochemical pActivity 4.4
